Alagille syndrome
Caenorhabditis elegans, Alliance of Genome Resources disease annotations

A liver disease that is characterized by an accumulation of bile in the liver resulting from a reducted number of liver small bile ducts.

Identifier: DOID:9245
Synonyms: AHD; Alagille's syndrome; Alagille-Watson syndrome; ALGS; arteriohepatic dysplasia; Arteriohepatic Dysplasia (AHD)
Parent terms: is a congenital heart disease; is a intrahepatic cholestasis; is a syndrome; is a Multiple Abnormalities
Evidence codes: IEA electronic annotation

Associated genes (2):
- lin-12 (lin-12/Notch intracellular domain): implicated via orthology, IEA based on NOTCH2 (Hsa)
- glp-1 (glp-1/Notch intracellular domain): implicated via orthology, IEA based on NOTCH2 (Hsa)
